# actin-myosin filament sliding

Organism: Homo sapiens
Source: Harmonizome dataset GO Biological Process Annotations 2023
Set type: biological process
Association: gene-biological process associations from curated gene annotations
Measurement: association by literature curation

The sliding movement of actin thin filaments and myosin thick filaments past each other. (Gene Ontology, GO_0033275)

Genes (13):
- MYH8 (myosin heavy chain 8)
- MYH3 (myosin heavy chain 3)
- MYH6 (myosin heavy chain 6)
- TNNT2 (troponin T2, cardiac type)
- MYH7 (myosin heavy chain 7)
- MYH2 (myosin heavy chain 2)
- MYL6B (myosin light chain 6B)
- MYL11 (myosin light chain 11)
- MYL1 (myosin light chain 1)
- MYL6 (myosin light chain 6)
- MYH4 (myosin heavy chain 4)
- ACTC1 (actin alpha cardiac muscle 1)
- TPM1 (tropomyosin 1)

Link: http://amigo.geneontology.org/amigo/term/GO_0033275
